CSRNP3 (Homo sapiens): relations recorded in curated interaction databases

CSRNP3 interacts with JUP (IntAct) [PMID 17924338]; PPP1CA (IntAct/BioGRID) [PMID 19389623]; PRKN (BioGRID) [PMID 35256949]; RBX1 (BioGRID) [PMID 30349055].